Gene list: substantia nigra reticulata, m1 part
Species: Mus musculus (genes given as human orthologs)
Database: Harmonizome dataset Allen Brain Atlas Adult Mouse Brain Tissue Gene Expression Profiles
Set type: tissue
Association: gene-tissue associations by differential expression of gene across tissues
Measurement: gene expression by in situ hybridization

High expression (867):
TAF1A SPAG1 ATP6V1H NDUFA5 GUCY2C PUF60 LOC100129520 ALDH1A1 DNAAF11 SLAIN2 LBH DENND1B STYXL1 BEND5 HEXB LIX1 PMS1 AWAT2 GYS1 BPIFB6 PNPLA2 MYOC TNFRSF17 TP53I13 POFUT3
BLOC1S6 F13B CFTR SLC27A3 SPATA19 CD81 DNAJA3 CPT1B GNB1L EVL CD200R1 TAAR5 VWA1 BORA VILL NDUFB4 CPLX4 CST3 LMTK3 MMP9 AP2S1 KYAT1 CPXM2 FOXRED2 CD247
APOE AHNAK LDOC1 ZNF711 ABCC12 HINT3 HMG20B SPEM1 NTMT1 KCND3 ANKRD34B EFCAB5 RIDA BICRA ANXA1 ZNF354A LRFN3 OLFML3 HOXD9 ALDH1L1 MAGI3 NKAIN4 TMEM132C NARF STIM1
EMC6 ATP1A2 ICAM4 SPTY2D1 EXOSC3 RAP1GAP2 NEUROG3 MOAP1 ZFP42 TBC1D23 FCHSD1 RNASE4 RBM17 IAPP KRT25 NTSR1 ARSK MTRR EN1 SLC6A3 UBE2G2 MRPL21 BNIP2 ASF1A UNG
F2 FOXA1 CCDC83 PARM1 MGP GGT1 GOLT1B GET3 SNU13 SKIDA1 SYMPK ELOVL6 SLC7A6 P2RY10 ETNK1 TMOD2 TUBB2A CYP11A1 TNK1 NUP42 PUM3 FBXL4 TTYH2 PLD2 OPN1LW
RETSAT FCRL5 FAM171A2 PABPC4L DCDC2 VWCE HACL1 LSM4 BPGM MAGEB16 CCDC63 FGL2 TSLIG3C UGT2A3 TESPA1 AREG FBLN1 CDC6 ASF1B NCOA2 PXMP4 SPARC DPPA4 CXCL16 PLA2G15
GK2 TIPE1 VAV1 ELOVL3 CLTA CSHL1 ASPN NEK5 CCL19 ESCO2 NAPRT ALDH1A2 RRP12 XRCC4 ENOX2 ESRP1 GJA1 IFFO2 CATSPER3 MUC20 BRI3BP SLC25A12 SPACA3 MAGEH1 G3BP1
MPV17L2 PLD1 ATG7 ART4 ELL JADE1 GPR65 PGLYRP1 NUDT1 TIMM9 SARDH ZMAT5 CAVIN2 PAFAH2 ZNF707 UBE3D ANGPTL7 LAMC1 ARL8A KIF2C ARRDC5 NKG7 MYLK ZNF276 RBPMS2
MVP LAP3 ARHGAP23 AKR1B10 SOFU1 CFAP68 HOXC11 IL21 FAM199X TMEM38B DHRS7C ARHGAP21 ENAM ZNF420 STX12 DDIT4L TGM1 CACNA2D2 BTN2A2 RUBCNL TREX1 TRIM39 INO80C KDF1 GALK1
FGFR3 IGF2 ALDH1L2 PTGDS PIK3C2A HLA-DQA1 LUC7L CD320 ETFDH CCL22 PHOSPHO2 LAIR1 COL1A2 SLC7A2 VAMP8 AIF1L TMEM63A LAMA5 BCS1L ALG8 CHRNB3 FCGRT ARMCX2 SLC25A24 TRAPPC2
ZC3HAV1 ADRB2 JAG1 INHBC TRPT1 HGD FTCD TRIM50 OARD1 MYPN TSPO2 GFRA1 PIGN DCPH1 LOXL3 ARG1 GFAP SHROOM1 CEP170B LENG1 SLC6A12 NFX1 MAGEA10 FMO1 THBD
NTN1 BUD23 ISL2 BAIAP2L1 CD74 CLSPN SMS PPIH RAB8A TLCD4 PABPC4 CHRNA5 SNX20 MFSD6L BTF3L4 GARIN2 LOC81691 KASH5 CRIPTO PELI2 TBL3 FGF3 BCAN EMILIN2 EIF3A
KATNIP SAA2-SAA4 LITAF PROP1 ZFYVE19 OSBPL2 NAB2 IL31RA C1QA RPS6KA6 BSPRY TRMT6 YTHDF2 TMEM242 P2RY12 TOE1 DUSP19 RNF34 NOTCH3 XIAP SFTPD DET1 HMGCS2 SYCN RAD51
RHEBL1 IL13RA1 DDHD1 SIRT3 PDE6D ESPL1 TNNI3K CFH SEC31A ALG9 FZR1 HSPA4 TAPBP NAT8 SLC26A6 NPHP1 PUDP SNAPIN ITIH2 POU2F3 HHAT IGF2BP3 GOLT1A RHOG ARHGDIB
QKI IL17RB RPS13 DNAJC24 LYZL4 VSX1 ANKRD49 SPACA1 DDI2 HEPACAM2 SYTL4 EMCN XIRP2 KLHL7 TFAP2C EMP3 PHLDA2 YIPF7 RGS1 HOXC10 PDGFB SLC51A NMRK1 SBNO2 AKAP10
CES4A GPSM1 CHAD TMEM17 MACROH2A2 ARL6IP1 UNC13C UQCRQ GYS2 LOC100129361 FBXO32 RASIP1 SLC10A4 TRPC6 FANK1 ALPG ALS2CL PARD6A SLC6A11 SLC13A3 CHRNA4 QPCT SPRYD3 TIMD4 SUV39H2
ADH7 NFYC CDC42EP5 FOXS1 HCK LSM2 SLC4A9 MGAT1 MAPKAP1 UCKL1 LRRC14B SLC28A2 MDFI MRPS21 PDZK1IP1 C19orf81 P2RY2 CYP2E1 RAB7B GGCX DAPK2 CXCL17 SPRR3 CSRNP1 ZNF263
OMA1 LDHC CHTF18 ABHD4 EAF2 MARVELD2 C1GALT1 CWC15 TALDO1 IFRD2 MRPS35 MIMS1 ITLN1 ECH1 DPPA5 GALNT5 PRICKLE3 TMEM143 PRSS23 TMEM184B GFI1 HEMK2 IL13RA2 SERINC3 SET
SERPING1 AMACR MAGEA11 LUM PWWP2B OR5A1 RARS1 ARRDC1 ASPDH ERP44 REEP4 P3H1 PLA1A NAPEPLD ENO4 TRIM68 ZNF2 DAPP1 KIF12 FAM89B ACTG2 GFI1B CST11 SUSD3 RANBP17
KLKB1 CXCL12 RETREG1 GCGR ZNF618 SCAMP2 EVA1A ISYNA1 PPM1K DMAP1 DUOXA1 CYP39A1 CKAP2L GPX5 SGCA LMO2 CCDC22 ACTL7B APPBP2 SLC46A2 EFEMP2 HAUS8 PAX5 SCARB2 OAS1
SCP2 CELA1 DERA AAAS ARL2BP PSMB7 SMPD2 TMEM125 PRPF8 SERPINB1 SLC17A2 CDCA7 PDE6B SPTLC1 VANGL2 GDAP1L1 P2RX3 RAB3IL1 WFDC8 COPE UGT2B28 OLIG2 PRDX1 COLGALT2 SASS6
ALOX5AP LRRC3B MATN1 GRHPR HOOK2 TMEM65 FGD6 WDR46 TAS2R40 TAS2R60 C8orf33 PHLDA1 IGF2BP1 FAABTP EYA1 KIN PTS ARHGAP19 CEP41 RIOK2 KLHDC9 SDSL PADI6 MTARC1 SLAIN1
CBR1 CHRM5 NEU3 GPR142 EBP HTR3B ELAVL2 VEGFB NFIL3 N4BP3 IGSF3 SPATS2L BRIX1 ARF6 IFITM3 SBF1 H3C15 LOC102723903 LETMD1 GCLC GTF2A2 SLC38A1 ANKRD61 CCNB1 ATP1B3
NME3 DDC MOSPD1 C11orf86 ETAA1 TTC23L PHPT1 TMEM253 PRELP PROKR2 PRDX2 PPM1D PLEK2 ITGB3BP ZNG1A DSG1 LRG1 KATNBL1 MRPS22 MEF2B PP2D1 ISG20 CCNA1 SLC7A6OS STAB1
TASP1 PRDM9 ADAMTSL4 STAT6 AGPAT4 USP6NL RASSF2 AZGP1 ZNF334 CEACAM20 YTHDF3 HESX1 GFPT2 ZNF250 MARCHF1 SURF6 VARS1 ITPKB CNDP2 SLC7A5 MTHFD2 PLA2G4B GPT TRAPPC6B EDN3
AFP PROM2 MAPK9 ATP5PD SLC23A1 BET1 NFU1 S100A14 ARHGEF10 CCRL2 PRR5 DYDC1 CARHSP1 MUC13 SPON2 C1orf198 CSNK1E EDDM3B RSBN1L TMEM97 ACER2 USP1 SEMA6D ATP12A LMLN
MST1 GIMAP6 KRT14 D2HGDH ABHD14B SH2D1A SELENOP RFK MOGS SLAMF7 NDUFAB1 GPR55 SLC10A3 HSD3B2 ANGPTL3 XXYLT1 MAP2K4 ACTA1 TNFRSF11B DES ADHFE1 CXCL13 MFSD6 PSMG2 TLR6
KIFC1 LMBR1L MTMR10 DCTN2 CDKAL1 IFIT1B RAB13 ADAMTSL5 AADAT HES6 FMOD PLA2G10 AIRE AGMAT SGCE IL2RA TMEM100 NDRG2 ZBP1 ICOS RPS27L TRAPPC2L ZBTB11 CASKIN2 HTT
RFC4 NRG4 MYO1C BCO1 AP4B1 TFB1M MTMR9 EIF3L MORN5 RBBP8 DTNB RRAGA C1QC HDC COL9A1 CD248 SPSB2 MAGED2 LPO MANBA PRKAB1 RWDD2B NDRG1 BMP15 TMA16
LAMB2 FBXO21 CCS SFT2D2 PHF23 MND1 AQP4 BCL2L10 TARS1 LTB4R TMCO6 OSBPL11 CAVIN3 CCDC106 LSM12 THEM5 NCSTN IL2RG CREB3L3 FXYD5 IDNK PAN3 EGFL8 PAF1 RPAP2
SERPINI2 LYSMD3 CREB3L1 KDM2B CPN1 PHTF2 KLHL1 TDRD3 SLC26A11 VIM VWF SLC19A3 CP TPPP3 IGFBP3 KLK3 MPHOSPH9 ACHE WIPI1 NAGA GNGT2 CCNE2 PLEKHF1 UTS2R IL38
SEMA3F AEBP1 TMBIM6 FGF9 CYREN FABP5 MYBPC2 NDNF REEP5 CD209 FPGS DIP2B RBP4 RBM12 NOX4 GIN1 FGFR4 PSMD10 STAT5B NUDCD2 RAC2 PAH SLC16A1 CYP1B1 PCCA
BGN P3H4 GTF2F2 BIN1 NFKB2 HECA COL1A1 GLIS2 HYCC2 GNAT1 NADSYN1 GBP6 MRPL12 C1QTNF2 RBM48 CCL21 CREB5 FETUB ALDH5A1 DAAM2 TMEM11 MYL6 JAML SDC4 TEK
ADAMTS1 CLN3 ATP5MJ CHIA MPND PCBD1 TGFB1I1 ABCA1 CNN1 GRN PRMT7 GSTP1 SOX21 RAD51AP1 CYSRT1 PLET1 COX6B1 TRIM54 PILRA DMTF1 C19orf25 FABP12 MRPS12 CST6 ITIH5
FBXO2 CPVL MGARP PTPN22 CHD4 TMEM234 DNAAF5 RHOD CANT1 RNF213 ZNF627 PHF14 ARL9 RIPK3 BRI3 PLCXD2 FAM184A

Low expression (715):
SHC4, EEF2KMT, FRAS1, GOLGA7B, PRSS21, NPVF, SUMO3, MYO9B, GPR35, TNFAIP8, TOMM34, EGLN1, CBFB, DPY19L1, CLOCK, NRCAM, ZDHHC21, UHRF2, ZNF729, RBFOX1, TMEM114, DYNC2I1, SYDE2, CRADD, SPRED2,
DUSP18, VSIG10L, LIPT2, CACNA2D4, TM2D2, DGKD, OMD, GAS2L3, HBEGF, TMEM44, GLIPR2, PIK3CB, MSL2, HIGD1C, KRT84, PPIL1, UGGT2, CDK6, BCORL1, ZNF771, NPPC, KCNK7, SLC7A7, ABTB1, RTL5,
FRRS1L, PHC3, PRDM10, THRB, ZNF800, ENDOU, PLK5, INS, ZNF274, RBM15, OTOF, LOC102288414, REV3L, MSH6, SPIB, RELN, YIPF3, EFCC1, TRIO, CKLF, NPY2R, PRPF38B, CYB5R4, CSPP1, SRSF7,
CASP16P, TRMT61A, CBL, SENP1, GCFC2, C4orf17, EMC10, LRRIQ1, SLC9A4, ACAP3, SLCO6A1, ZNF804A, NTAQ1, CLEC18B, PKP2, STRA8, PEX11B, OR6K2, HSF1, MDGA2, MPHOSPH10, TBK1, ELL2, RNF19B, TMEM215,
WDR54, RALGAPB, AMT, QSOX2, PPP3CA, ATF1, FARP1, ING2, DTWD1, PHF3, PLIN1, SLC12A4, L3MBTL3, TOPORS, SLC40A1, DOCK3, TESK1, WNT7A, HPS1, SLX4IP, FER1L5, SERGEF, GPR19, PRRG3, SEC24D,
TP73, MFSD12, CLDN23, TBL1X, CENPP, CTNNA2, ARHGAP5, ZC3H11A, ANXA7, PAK1IP1, GPATCH2L, MYCL, OGFRL1, RUVBL1, RAPGEF4, CPA3, PCDHAC1, CDK12, TDO2, PCDHGA2, TAPT1, ERICH3, BBS1, IFT46, CDC26,
USP36, FBXO42, TEX28, ORC2, SMAD4, IGF2R, DDX6, COL27A1, CUEDC1, REG1B, GREB1L, GAB3, EXOC5, FAAH, TRAT1, NRG3, STPG3, GSTM2, PRKX, DLG5, STYXL2, TTLL8, GON4L, LIMK1, MGA,
EGR4, LMNB1, SNX29, RPRM, GPRC5A, FKTN, AANAT, FIBCD1, RHOT1, GOLGA2, SF3B1, SERAC1, PDP1, PCDHA13, APOL6, ATP9B, PTPRR, METAP1, C7orf25, TBC1D21, AOPEP, TMEM41A, IFIT2, HIF1AN, FLVCR1,
RFTN2, KCNH7, NEK3, ANGPTL1, ZFP90, PPT1, ZDHHC14, RHOF, SNX33, SRCAP, ZNF416, TAB2, SETDB1, SH3RF1, RXRG, RNF111, MAP3K2, TIAM1, MSRB3, RNASE11, PPP1R15B, RBMX, SH3GL1, SPATA22, HCN1,
CBR4, FOXA3, IFT88, IFI16, SLCO5A1, RNF7, GALNT16, TUBGCP6, ARAP2, SDHB, GRB14, ITGA6, MEPE, NDUFA1, GNPTAB, RIPK2, PIGX, CPB1, SLC35F3, MPDZ, FSTL4, RTF1, QTRT1, MTMR3, TMEM52,
BIN3, KSR1, ZNF697, CDHR4, CYLD, DPEP3, SLC12A6, HUNK, PGK2, PHETA2, MARS2, CDH12, MESP1, DSG2, STK32B, RUNX3, CEP126, OSBPL8, CAMK2B, SMAD1, RAB26, MSX1, NDRG4, DAGLA, CPSF4,
DENND4C, UMODL1, RBM7, CEMIP2, C19orf67, CRTAM, ABL2, NPRL3, ALK, SLC43A3, HGS, RUNX1, GRM6, IZUMO1, COL23A1, ARHGAP20, LRFN2, TLE4, ADGRB1, GUCY1A2, FAM229B, CRK, ST8SIA4, MED10, GPR176,
CFL1, ZNF488, TANC2, SYNJ2BP, TRIM11, SLF1, SETD2, RNFT2, ZNF787, UBTF, STOX2, TOMM70, RCVRN, EMC2, HES2, SPOUT1, CRMP1, FAAP20, PRIM1, ATP13A1, FCGR1A, DPP8, ANKRD52, MAP9, THSD7B,
OPHN1, EBF1, TUBGCP4, AVEN, UVSSA, FOXN4, UBA2, CRIM1, NUP107, OCIAD2, KCNJ4, LRRTM1, WFIKKN1, AR, SHANK2, SNRPD1, CHP2, DARS1, GKN1, SYNDIG1, EHMT1, BAZ1A, PEX11A, ADRM1, ARL16,
IRX6, SLC35E4, SMYD3, GNA14, STRA13, ATP5MF-PTCD1, STIM2, DUSP4, MORC3, OPCML, ZBTB21, DCTN1, CYRIB, RALGPS1, C2CD5, DSCAML1, EIF4EBP3, NPTX2, MYBPC1, RAB3IP, ADNP, KRT75, CES5A, DMRTB1, RCL1,
C4orf50, VPS13A, TBP, CGGBP1, PAG1, SLC39A9, DMXL1, ZSCAN26, ACAD8, MFSD11, PDE8A, RPS6KA2, RBBP4, TUSC2, ODF2, LYAR, HPS4, KANSL1L, ACKR1, SYCP1, ENTPD5, GRM4, CAMKK2, RNF41, HUWE1,
COG3, VRK1, TRHDE, TSPYL5, WASF1, KAT7, SPHK2, SLC51B, ZNF616, WDR17, YBX2, OXNAD1, BBX, GPBP1L1, PPP1R35, FMR1, CTRB2, DNTTIP2, NOCT, SHISA6, ARMC10, KDM2A, IRF5, LHX1, GASK1A,
INSL6, ADAM15, USP7, DNAH9, RHBDL3, DRC10, ZDHHC7, LOC730159, ECSCR, MYRIP, CEPT1, SAFB, ITPA, PTPRG, LRP8, SNRNP200, SLC25A14, MGAT4B, CDH2, PALM3, HIVEP2, SNRNP48, JAKMIP2, ACTR1B, COG4,
HIVEP3, NSMCE4A, SCFD1, SKA1, CMIP, CNTN3, OSBPL1A, CTSG, IPO5, PPY, TNFSF15, TBC1D1, ASTE1, MAP4K1, GTF2H3, LRRC19, VMAC, SLC22A14, PDAP1, PLEKHS1, CFAP52, SCRN3, STXBP5L, CEP20, ZNF354C,
C11orf91, PLPBP, KLHL32, ACSL4, AXIN2, CCDC57, NPM3, OLFM4, HIRA, EIF2S2, POLH, ZNF454, MCM7, GRIA3, CDH7, TCTN2, DDOST, FAM220A, GMEB1, SLC35D1, CHPF, NT5C, CA11, ZNF606, DZIP3,
KLF9, XRN1, PPP1R2, TRIM8, MAP2K7, EMC7, PPARGC1B, SPOCK1, SMOX, PCDHGA11, NT5DC3, MRPL30, NET1, DCAF8, GRB2, SUPT6H, ERC1, AMN1, SLC71A2, PLAC8L1, UBE4B, GIPR, VEGFC, SS18, MRPL57,
GDPD1, MS4A13, ABI2, CHD8, MIP, ZC3H14, NDUFAF2, KIF21B, TEX44, ZNF597, KCNB2, CCDC138, GEMIN7, C1orf21, UTP18, GPC1, ZNF112, ZBED5, ZBTB16, MAPK10, NHS, CERS1, MPHOSPH8, SNW1, AARD,
INPP5E, DLGAP1, WNT7B, SMC3, CDCA8, CKAP2, MARCHF7, TAF1B, NRG2, ZNF316, ADGRG4, RAD21, ABCC8, NUDT13, TOR2A, HUS1B, RAB28, NAV2, DBX2, NELL2, GARNL3, SNRNP40, TMTC1, TOX, GSPT1,
DNMT1, KLHL26, CNOT8, TRPV2, TMEM273, ATP5PB, CPT1C, NOP58, TMEM67, CTCF, PREB, C9orf40, KCP, TENT2, MINDY1, GIGYF1, TMEM42, POLR3B, DUS4L, BRWD1, PIGM, ZFP2, GAS2L1, IMP4, YWHAZ,
CBX6, COG7, ADD2, C1GALT1C1, SIRAL2, PNMA3, TEX22, NDC80, ATG14, MIER3, HELZ, SLC17A8, CEACAM1, TAF11, PRICKLE1, NR1H4, RNF128, PCNX2, ZNF799, SPINDOC, PRKD1, ZNF445, SNTG1, MGAT2, IL18RAP,
MRPL48, ARL4A, RB1, SSMEM1, ABCC5, TUBGCP2, STOM, NPTX1, TBX4, LBR, BMP3, MYO1H, PEX10, BHLHE40, SCIN, IL1RAPL1, GMNC, THSD7A, YY1, FAM227A, GDPD4, RPP40, BSDC1, HECW1, NUP85,
CORO2B, LAMB1, LRTM2, CFP, LMTK2, KMT2C, G2E3, URM1, TIMM13, UNC80, SIK2, NKTR, NEB, RP2, KMT2E, ZNF786, DRD1, CNOT7, KLF13, TICAM2, QTRT2, TFAP2B, PTK7, TPD52L2, PLPPR4,
CTBP2, FAM117B, ZC3H7B, URB1, SLC22A15, NUPR2, HCRT, CHCHD4, UCP3, IL5, USP28, GPKOW, MTDH, PPP3R1, AK7, IGFBP1, ATRIP, TMED5, RLF, ZRANB3, THADA, ZNF365, ANKRD34A, CCNG2, CWC22,
CDR2L, TLNRD1, COQ10A, PPIA, SLC11A1, PAQR9, CPNE4, SNX31, DRC1, ESYT2, SRA1, TP53, POLR1H, CIAO2A, AKR7A2
